# SOX13

Organism: Homo sapiens
Source: miEAA, miRTarBase mature

microRNAs (2):
- hsa-let-7b-5p
- hsa-miR-335-5p
